histone deacetylase activity, hydrolytic mechanism
Saccharomyces cerevisiae S288C, Gene Ontology annotations

Catalysis of the reaction: H2O + N6-acetyl-L-lysyl-[histone] = acetate + L-lysyl-[histone].

Identifier: GO:0141221
Synonyms: histone deacetylase activity, NAD-independent
Parent terms: is a histone deacetylase activity; is a hydrolase activity, acting on carbon-nitrogen (but not peptide) bonds, in linear amides
Aspect: molecular function
Evidence codes: EXP inferred from experiment; IEA electronic annotation

Genes annotated directly (5):
- HOS1 (histone deacetylase): enables, IEA
- HOS3 (histone deacetylase): enables, EXP PMID:10535926; IEA
- HDA1 (histone deacetylase HDA1): enables, IEA
- HOS2 (histone deacetylase HOS2): enables, IEA
- RPD3 (histone deacetylase RPD3): enables, EXP PMID:12110674; IEA
